bromperidol
Homo sapiens, DSigDB

Evidence: ChEMBL activity

Targets (2):
- CYP3A4 (cytochrome P450 family 3 subfamily A member 4): Potency 10000.0 nM
- CYP2D6 (cytochrome P450 family 2 subfamily D member 6 (gene/pseudogene)): AC50 3981.07 nM; Potency 3981.1 nM
